WAY-270089
Homo sapiens, Probes & Drugs

Targets (7):
- ALDH1A1 (aldehyde dehydrogenase 1 family member A1): biochemical pActivity 4.65
- HPGD (15-hydroxyprostaglandin dehydrogenase): biochemical pActivity 4.6
- NPC1 (NPC intracellular cholesterol transporter 1): biochemical pActivity 6.3
- RAB9A (RAB9A, member RAS oncogene family): biochemical pActivity 6.1
- RORC (RAR related orphan receptor C): biochemical pActivity 6.3
- SMN1 (survival of motor neuron 1, telomeric): biochemical pActivity 6.0
- TP53 (tumor protein p53): biochemical pActivity 4.9
